Organism: Homo sapiens
Source: ChEA3 tissue library, heart
Content: genes co-expressed with the factor in samples of this tissue

Co-expressed genes (300):
PCNX4, UNC80, LRCH3, SPRYD4, PPP1R26P4, ZNF264, OSBPL10, CCDC66, RP11-10O17.1, FBXL20, ZNF808, XPNPEP3, PEX26, AP4S1, AHI1, RSBN1L, SLC1A6, ZNF8, SHPRH, IRAK1BP1, SCLY, GATAD1, ZCCHC8, GCC2, WDR73,
ZNF200, RP11-551L14.4, POMT2, LA16C-431H6.6, FHIP1A, HCAR1, ACOX1, PARP8, MTAP, POU2AF1, PANK2, PSMG4, ZNF767P, CARF, MYO5C, TTL, PSPN, GAREM1, CDC20B, STMND1, RP11-849H4.2, TNFAIP8, AC004813.1, CCDC12, CEACAM22P,
ZSCAN2, RALGAPA1, ACTR3C, ATAD3C, GPR63, MARVELD3, RPAIN, ZNF626, RP11-570L14.1, TMEM52B, IFT56, ELMOD3, NGLY1, LILRA2, SEH1L, SFTPB, NPHS2, SPDYE3, LRRC69, SLC4A1, RPE, PALB2, PRAM1, ZNHIT3, SIRPB1,
WBP2NL, RUNDC3A, PDZD9, OR51E2, RP11-480I12.9, NDST4, RP11-10G12.2, C10orf67, PTH2R, ZNF157, ARL5C, WTAPP1, RP13-644M16.4, ARHGAP42P5, STK32A, ATP6V0CP1, PHOX2B, UNKL, RP4-675G8.3, PSG11, RP11-339A11.1, USP17L6P, VPS13B, RP11-546B8.3, ZNF679,
OR10J8P, RP11-618I10.4, CTB-23I7.3, ZNF468, MSNP1, RP11-561N12.6, MAGEA11, NPM1P24, FUT6, RP11-80H5.5, FAM131A, NLK, CERS5, GPR65, AFG2A, HENMT1, NOL11, ANKRD42, CDAN1, MLKL, SDSL, BRME1, MOSPD2, MISO1, TSLIG1,
NARF, ALKBH2, DEMA1, TRIM73, ETNK2, SLC39A4, OGFR, NCOA1, PCNX1, INTU, FRS3, GNAI3, ZNF555, TMEM41B, ZNF813, MTG2, ARHGAP28, ZNF471, IPO11, COX11, PSMA6, TEN1, PIK3CD, DDX23, RB1CC1,
RIMKLA, BMERB1, SLC25A23, ZBTB7B, ZBED5, KAT14, MKNK1, ATPAF2, GIMAP1, NANS, DTX4, PARP15, CAMK1, RNASET2, VPS35L, AC069368.3, IFT22, TROAP, PRMT2IP, ARHGAP22, MTND1P10, NKAP, CHMP1B, RBM5, DHX36,
AVL9, TVP23C, VAPB, ZNF121, SNCA, SNX11, SEMA6B, BLOC1S6, CDC5L, OLA1P3, PDS5A, EPB41L5, NOPCHAP1, TRIM33, RASGRP3, CSF3R, PM20D2, ELK4, PRDM5, ANK3, CRLF3, MRTO4, COQ5, TMEM170A, PSEN1,
B4GALNT2, HUS1, ADGRD1, IFT80, DPPA4, ADPGK, FKBP11, RABGAP1L, CCNB3P1, KAT7, RAB32, ARHGEF6, LRRC37A2, DDX6, ABCA9, FER, BPTF, GNE, HERC2P9, LGALS8, H2BC26, MX1, CC2D2A, C19orf12, LSM7,
LPAL2, ANKLE2, SLC14A2, EHBP1L1, NUP107, RBM8A, RBBP6, HOOK3, HTN1, TLNRD1, APLF, FRYL, ZNF639, RSKR, KDM5A, GLB1L3, ITGB2, AKAP9, FOXO3, NFE2L2, RNF213, HP1BP3, CBL, ZNF292, PPM1B,
ZNF280D, QTRT2, TMEM212, PPARA, ZNF26, SYK, CYP27C1, BLTP1, KBTBD6, IER5, SLC35D4, KLRD1, HELB, CEP128, SLAMF6, PDE6A, ZNF584, PEAK1, NPFFR1, SLC35E2A, ZNF350, ASB3, ADGRA3, SAG, GCOM1,
ABHD1, TRPV3, PYGL, KATNBL1, IGHVII-30-43, ZNF483, ZNF112, RP11-536C10.3, EFR3A, TESC, SMG1P3, SLC6A20, HNRNPA1P54, DIP2A, NEDD4L, AGO3, IKZF3, HLA-F, NWD1, DHRS2, ZNF596, WDFY4, MLLT6, RPS6KB2, RACK1

Transcription factor: ZNF506 (zinc finger protein 506)
